# very-low-density lipoprotein particle binding

Organism: Homo sapiens
Source: Gene Ontology annotations
Aspect: molecular function
Evidence codes: IDA direct assay; IEA electronic annotation; ISS sequence or structural similarity

Binding to a very-low-density lipoprotein particle, a triglyceride-rich lipoprotein particle that is typically composed of APOB100, APOE and APOCs and has a density of about 1.006 g/ml and a diameter of between 20-80 nm.

Genes annotated directly (5):
- PCSK9 (proprotein convertase subtilisin/kexin type 9): enables, ISS; IEA
- TREM2 (triggering receptor expressed on myeloid cells 2): enables, IDA PMID:27477018
- VLDLR (very low density lipoprotein receptor): enables, IDA PMID:10571240
- IHH (Indian hedgehog signaling molecule): enables, IDA PMID:20839884
- PLTP (phospholipid transfer protein): enables, IDA PMID:29883800

Identifier: GO:0034189
Synonyms: very-low-density lipoprotein binding; VLDL binding
Parent terms: is a protein binding; is a lipoprotein particle binding
